# synaptic vesicle docking (GO:0016081)

Organism: Drosophila melanogaster
Source: FlyEnrichr library GO Biological Process GeneRIF Predicted zscore
Set type: genes predicted for the term from their co-expression with genes already linked to it

Genes (131):
- 2mit (2mit)
- 5-HT1A (5-hydroxytryptamine (serotonin) receptor 1A)
- 5-HT2B (5-hydroxytryptamine (serotonin) receptor 2B)
- Ace (Acetylcholine esterase)
- Actbeta (Activin-beta)
- Ae2 (Anion exchanger 2)
- AGO1 (Argonaute-1)
- Alk (Anaplastic lymphoma kinase)
- alphaSnap (alpha Soluble NSF attachment protein)
- Aplip1 (APPL-interacting protein 1)
- Appl (beta amyloid protein precursor-like)
- AstC-R1 (Allatostatin C receptor 1)
- Atpalpha (Na pump alpha subunit)
- bchs (blue cheese)
- beat-Ia (beaten path Ia)
- brp (bruchpilot)
- bun (bunched)
- CadN (Cadherin-N)
- Cadps (Calcium-dependent secretion activator)
- CaMKII (Calcium/calmodulin-dependent protein kinase II)
- CASK (CASK)
- Cds (CDP-diacylglycerol synthase)
- chn (charlatan)
- cmpy (crimpy)
- comt (comatose)
- Cow (Carrier of Wingless)
- cpo (couch potato)
- cpx (complexin)
- csw (corkscrew)
- Dab (Disabled)
- Dap160 (Dynamin associated protein 160)
- Ddc (Dopa decarboxylase)
- dlg1 (discs large 1)
- Dop1R1 (Dopamine 1-like receptor 1)
- Dop1R2 (Dopamine 1-like receptor 2)
- DopEcR (Dopamine/Ecdysteroid receptor)
- Dscam2 (Down syndrome cell adhesion molecule 2)
- eIF4EHP (eukaryotic translation initiation factor 4E homologous protein)
- elav (embryonic lethal abnormal vision)
- EndoA (Endophilin A)
- eys (eyes shut)
- Fife (fife)
- FMRFaR (FMRFamide Receptor)
- fred (friend of echinoid)
- futsch (futsch)
- fwe (flower)
- Galphao (G protein alpha subunit o)
- Galphaq (G protein alpha subunit q)
- Gfrl (Glial cell line-derived neurotrophic family receptor-like)
- Ggamma1 (G protein gamma subunit 1)
- hiw (highwire)
- Hs3st-A (Heparan sulfate 3-O sulfotransferase-A)
- Hs3st-B (Heparan sulfate 3-O sulfotransferase-B)
- inaE (inactivation no afterpotential E)
- jeb (jelly belly)
- Khc-73 (Kinesin heavy chain 73)
- lap (like-AP180)
- Lar (Leukocyte-antigen-related-like)
- List (Lithium-inducible SLC6 transporter)
- Lrp4 (LDL receptor related protein 4)
- Lrrk (Leucine-rich repeat kinase)
- mbl (muscleblind)
- mei-P26 (meiotic P26)
- mGluR (metabotropic Glutamate Receptor)
- miple1 (midkine and pleiotrophin 1)
- Mob2 (Mob2)
- na (narrow abdomen)
- Nep3 (Neprilysin 3)
- Nf1 (Neurofibromin 1)
- Nlg2 (Neuroligin 2)
- Nlg3 (Neuroligin 3)
- norpA (no receptor potential A)
- Nrx-1 (Neurexin 1)
- nSyb (neuronal Synaptobrevin)
- nwk (nervous wreck)
- Oamb (Octopamine receptor in mushroom bodies)
- Octalpha2R (alpha2-adrenergic-like octopamine receptor)
- pan (pangolin)
- Pde6 (Phosphodiesterase 6)
- Pdp1 (PAR-domain protein 1)
- pHCl-1 (pH-sensitive chloride channel 1)
- Pka-C1 (Protein kinase, cAMP-dependent, catalytic subunit 1)
- Plc21C (Phospholipase C at 21C)
- ps (pasilla)
- Pur-alpha (Purine-rich binding protein-alpha)
- Pvf3 (PDGF- and VEGF-related factor 3)
- qvr (quiver)
- Rab3 (Rab3)
- RabX4 (RabX4)
- Rbfox1 (RNA-binding Fox protein 1)
- Rbp (RIM-binding protein)
- rdgB (retinal degeneration B)
- rg (rugose)
- Rh7 (Rhodopsin 7)
- RhoGAPp190 (Rho GTPase activating protein p190)
- robo3 (roundabout 3)
- rut (rutabaga)
- Schip1 (Schwannomin interacting protein 1)
- sdt (stardust)
- Sema1a (Semaphorin 1a)
- sgg (shaggy)
- Sh (Shaker)
- shakB (shaking B)
- Shal (Shaker cognate l)
- shi (shibire)
- side (sidestep)
- Sik2 (Salt-inducible kinase 2)
- sky (skywalker)
- slgA (sluggish A)
- Snap25 (Synaptosomal-associated protein 25kDa)
- sns (sticks and stones)
- stmA (stambha A)
- Syn (Synapsin)
- Syt1 (Synaptotagmin 1)
- Syt4 (Synaptotagmin 4)
- Tace (tace)
- tau (tau)
- Ten-a (Tenascin accessory)
- ths (thisbe)
- TkR99D (Tachykinin-like receptor at 99D)
- Tob (Transducer of ERBB2)
- tow (target of wingless)
- toy (twin of eyeless)
- Tusp (tusp)
- tutl (turtle)
- unc-104 (uncoordinated-104)
- unc-13 (unc-13)
- unc79 (uncoordinated 79)
- unc80 (uncoordinated 80)
- wit (wishful thinking)
- Zyx (Zyxin)
